Set: TRIOBP
Species: Homo sapiens
Database: Harmonizome dataset NURSA Protein-Protein Interactions
Description: TRIO and F-actin binding protein. This gene encodes a protein with an N-terminal pleckstrin homology domain and a C-terminal coiled-coil region. The protein interacts with trio, which is involved with neural tissue development and controlling actin cytoskeleton organization, cell motility and cell growth. The protein also associates with F-actin and stabilizes F-actin structures. Mutations in this gene have been associated with a form of autosomal recessive nonsyndromic deafness. Multiple alternatively spliced transcript variants that would encode different isoforms have been found for this gene, however some transcripts may be subject to nonsense-mediated decay (NMD). [provided by RefSeq, Nov 2008] (NCBI Entrez Gene Database, 11078)
Link: http://www.ncbi.nlm.nih.gov/gene/11078
Set type: interacting protein
Association: protein-protein associations by co-occurrence of proteins in complexes recovered using IP-MS
Measurement: protein complex by immuno-precipitation followed by mass spectrometry

Genes (2):
- UACA (uveal autoantigen with coiled-coil domains and ankyrin repeats)
- PPP1R12C (protein phosphatase 1 regulatory subunit 12C)
